Organism: Homo sapiens
Source: DisGeNET, all sources
Class: Disease or Syndrome

Score 0.3 or more (7):
SPP1 CLDN14 SOD1 CAT GSTP1 POMC TRPM7

Score 0.1 to 0.3 (12):
- MGP (matrix Gla protein)
- CA2 (carbonic anhydrase 2)
- CASR (calcium sensing receptor)
- CD44 (CD44 molecule (IN blood group))
- RGS14 (regulator of G protein signaling 14)
- ALPL (alkaline phosphatase, biomineralization associated)
- CLCN5 (Cl-/H+ antiporter 5)
- CYP24A1 (cytochrome P450 family 24 subfamily A member 1)
- PTH (parathyroid hormone)
- UMOD (uromodulin)
- VDR (vitamin D receptor)
- SLC34A3 (solute carrier family 34 member 3)

Score below 0.1, mostly text-mined (171):
SLC34A1, APRT, AGXT, CCL2, TRPV5, SLC26A6, AMBP, CLDN16, SLC2A9, ALB, F2, SIRT3, AR, ATP12A, ATP4A, ATP6V1B1, CALCR, CDH1, CLC, FN1, LCN2, MMP9, SLC3A1, SLC4A1, XDH,
SLC13A2, KL, RAPGEF5, APPBP2, SLC7A9, SLC2A6, ORAI1, DGKH, SLC36A1, ADRA1A, ADRA2B, AHSG, ALPP, KLK3, AQP1, ATHS, ATP2B2, BGLAP, BRS3, BTF3P11, CAD, CAPN1, CD14, CHD1, CLCN7,
CRYZ, CYP3A5, DEFB1, DMD, EDNRA, EEF1A1, ENO1, FOXO1, FLNA, MTOR, GABPA, GLI2, GNRH1, GPR42, GPX1, GRPR, GSTM1, GSTT1, HGF, HMGB1, HPR, HSPA4, HSP90AA1, IL1A, IL1B,
IL1RN, IL6, INSM1, LPO, LRP2, LRPAP1, MTNR1A, MUC4, NFE2L2, NOS3, TNFRSF11B, PBX1, PDE1A, PHEX, PIK3CA, PIK3CB, PIK3CD, PIK3CG, PKD1, PKD3, PODXL, POU2AF1, PPARG, PRKCA, PRKCB,
MAPK8, SCN10A, SLC5A2, SLPI, SSTR4, TCF7L2, TFF2, TFF3, TGFB1, TLR3, TNF, TPSAB1, UGT1A, VIM, BEST1, LAT2, FGF23, DGKD, LPAR2, XPR1, GRHPR, ABCG2, SLCO1B1, CXCR6, CCL27,
SLC26A1, MLXIP, MMRN1, SIRT1, ATRNL1, PDLIM3, HPGDS, HIPK2, LINC00339, MYLIP, NOX4, ATP6V0A4, PRKAG2, HAO1, UGT1A1, FAM20A, NAT10, ADI1, CARMIL1, ACKR3, SHROOM3, IGAN1, TPSB2, ASRGL1, ITPKC,
MED25, PRRT2, NLRP3, SLC22A12, PPARGC1B, CLDN19, NRK, MARCHF8, HOXA11-AS, WDR72, MIF-AS1, PFN3, UOX, MIR155, MIR22, PLIN5, MIR20B, NCF1, CHCHD4P4, INMT-MINDY4, EMSLR

Disease: Kidney Calculi
UMLS: C0022650
